# BL2794 (TRIM24)

Organism: Homo sapiens
Source: Harmonizome dataset NURSA Protein Complexes
Set type: protein complex
Association: protein-protein complex associations by identification of protein in complex recovered using IP-MS
Measurement: protein complex by immuno-precipitation followed by mass spectrometry

Genes (248):
ACTB, ACTBL2, ACTC1, ACTG1, ACTL6A, AHCTF1, ANKRD62, APTX, ARFGAP3, C12orf43, CAPRIN1, CDC5L, CDSN, CKAP5, CLTC, CRBN, CSTA, DCD, DDB1, DDX17, DDX19A, DDX20, DDX21, DDX5, DDX50,
DDX52, DHX15, DHX33, DHX9, DIDO1, DKC1, DLAT, DNM2, DSG1, DSP, DYNC1H1, EBNA1BP2, EEF1A1, EEF1B2P3, EEF1D, EEF1G, EFTUD2, EIF2S1, EIF4A1, EIF4A2, EIF4A3, EIF6, ELAVL1, ELOA, EPM2A,
EPRS1, EXOSC10, EXOSC6, EXOSC8, EXOSC9, FASN, FBL, FHL2, FIP1L1, FLG2, FLNA, FLNB, G3BP1, G3BP2, GAPDH, GATAD2B, GBF1, GEMIN5, GLYR1, GTF2I, H1-1, H1-3, H2AC8, H2BC10, HCFC1,
HDAC1, HNRNPA1, HNRNPA3, HNRNPD, HNRNPF, HNRNPH2, HNRNPK, HNRNPM, HNRNPR, HNRNPU, HP1BP3, HRNR, HSD17B4, HSP90AA1, HSP90AB1, HSP90B1, HSPA1A, HSPA1B, HSPA1L, HSPA5, HSPA6, HSPA8, HSPA9, HSPB1, HTT,
IGFBP3, ILF2, JUP, KCTD1, KCTD15, LARS1, LIG3, LMNA, MAD1L1, MAD2L1, MAP2K7, MARS1, MATR3, MDC1, MIDEAS, MKI67, MSH6, MTA2, MTHFD2L, NACA, NAT10, NDRG1, NHP2, NIBAN2, NIFK,
NOL8, NOLC1, NOP2, NOP56, NOP58, NPM1, NUCLEOLIN, NUDT5, NUMA1, PARP1, PBRM1, PCBP1, PCBP2, PCMTD1, PCMTD2, PDCD10, PDCD11, PLOD1, PNO1, POLDIP3, POLR1C, PPAT, PPP1CC, PPP1R10, PRDX2,
PRKDC, PRPF8, PTCD1, PUF60, RAB37, RALY, RBM15, RBM26, RBM39, RBMXL1, RCN1, RCOR1, RFC1, RFC2, RFC3, RFC4, RFC5, RIF1, RIPK2, RNF40, RPL11, RPL12, RPL18, RPL19, RPL21,
RPL23A, RPL27, RPL29, RPL3, RPL4, RPL5, RPL6, RPL7, RPL7A, RPL8, RPLP0, RPLP1, RPS13, RPS27A, RPS7, RPS8, RRP1, RUVBL1, RUVBL2, SCAF11, SCAF4, SMARCA5, SMARCC2, SMN1, SNRNP200,
SNRPA1, SP1, SPATS2, SQSTM1, SRP14, STX2, STX3, SUB1, SUPT16H, SYNCRIP, TAF10, TARDBP, TBL3, TCOF1, TFCP2, TMPO, TOP1, TOP1MT, TOP2A, TOP2B, TP53BP1, TPR, TRIM21, TRIM24, TRIM28,
TRIM33, TRIP13, TUBA1B, TUBA1C, TUBA3E, TUBB, TUBB3, TUBB4B, U2AF1, UBP1, UBQLN1, UBTF, VARS1, VIM, WDR36, WDR5, WIZ, XRCC1, XRCC6, ZBTB11, ZC3H13, ZNF148, ZZZ3
